# RNA fragment catabolic process

Organism: Mus musculus
Source: Gene Ontology annotations
Aspect: biological process
Evidence codes: IEA electronic annotation; ISO sequence orthology

The chemical reactions and pathways resulting in the breakdown of a fragment of RNA, such as excised introns or sequences removed from ribosomal RNA during processing.

Genes annotated directly (1):
- Dbr1 (debranching RNA lariats 1): involved in, IEA; ISO

Identifier: GO:0000292
Synonyms: RNA fragment breakdown; RNA fragment catabolism; RNA fragment degradation
Parent terms: is a RNA catabolic process
